ZNF843 (zinc finger protein 843)
Homo sapiens, ChEA3 tissue library, all tissues

Content: genes co-expressed with the factor in samples of this tissue

Co-expressed genes (300):
USHBP1, TCF23, AL354828.2, ZNF793, AC156455.2, CA5A, C2orf92, MTND4P30, ZBTB8B, RP11-586D19.1, CTD-2521M24.4, HCAR1, ZNF70, WNT9B, YWHAQP5, RPLP0P2, RP11-307A17.2, BCAS4, ZNF726, IZUMO2, RP5-1000K24.2, PCDHB1, TRIM73, FTLP3, ZNF713,
SAG, HERC2P5, SLC9A4, FAM221A, AP006285.1, AP006285.2, C2orf81, RP11-183G22.1, ZNF556, IGHVII-20-3, SLC35E3, RP11-777J24.1, TMEM266, KCNG4, TSLIG3C, HERC2P8, MCF2L2, PLA2G4C, C5AR2, CCNB3P1, OPRD1, KIR3DX1, ZBTB8A, PDE6A, RP11-111M22.2,
RP11-286N22.8, STRC, OLA1P3, AP4S1, NPFFR1, F2RL3, CATSPERG, RP11-353H3.1, ZNF665, MORN3, CFAP97D1, GNLY, CMB9-22P13.1, TVP23C, FGF22, RPS6KA5, TMEM213, ZNF506, AC016712.1, P2RX5-TAX1BP3, EFCAB11, NUGGC, RP4-701O16.5, CEACAM22P, H3-5,
AC073065.3, LIN7B, ZNF674, MRPS17P1, ZNF154, RPL18AP15, ZBTB25, RP11-648O15.1, PCDHA9, IDO2, DAND5, TSPAN10, MPV17L, AC002075.4, MTFMT, UBXN2A, LRMDA, AC110926.4, CRPPA, ZNF26, AP000281.1, PKD1L2, PPP5D1P, CNR2, C1orf56,
CTC-484M2.1, ADGRD2, RP11-253E3.1, RP11-288E14.2, BCL2L15, GTF2IRD2, AC079250.1, FAM9B, ELOCP33, RPL21P135, RPS26P28, AP000936.1, KB-1980E6.2, CRX, RP11-551L14.4, MED15P9, RP11-10G12.1, ACBD7, RPL13AP25, C4orf36, OLA1P2, PTGES3L, ZNF891, ZNF283, IFT22,
ZNF347, LYPD5, RP11-229P13.2, RP11-15G8.1, SPIRE2, RP11-267J23.1, DMC1, CTC-281F24.3, RP11-153I24.5, AC012454.4, ZNF99, ZNF554, CTD-3035D6.1, SLC36A2, DAPK2, NIFKP4, RP4-612B18.1, MKRN9P, AARD, BOLL, CATIP, OR7D2, DOCK8-AS1, ZNF716, RP11-804M7.1,
RPL21P33, VENTXP4, CYP3A43, CH17-472G23.2, TBXA2R, GUSBP2, TMSB4XP1, RP11-2I17.1, ZNF431, GRK7, RDH13, SERF1A, HINFP, RP11-564A8.4, CTD-2547L16.3, KLHL33, CHST12, ATP1A4, ZNF90P3, RPS26P31, CCDC38, RPL15P20, CEP76, MPLKIP, ZNF527,
CFAP74, BTBD7P1, BNIP3P37, PDCD6IPP2, RP11-515E23.1, IGHVII-30-43, WTIP, RP3-499B10.3, MANSC1, RP11-153M7.3, NMNAT1, MYCBPAP, ZNF273, FAAP24, RP11-809N15.3, GEMIN6, ZNF169, MOGAT3, AC006386.1, AC012005.1, TRIM72, TMSB4XP2, BNIP3P28, DISP2, TMEM192,
HMGB1P1, PSPN, RPS27P23, STPG1, GNRHR2, RPL34P27, PDZD7, FUT2, TSLIG1, POLN, CRYBB2P1, ZNF382, AL353898.1, AC009967.3, PGBD4, OPA3, OR7E94P, GLB1L3, CFAP92, RP11-390M11.1, SLC19A4P, RP11-778D9.4, PABIR3, RP11-347C12.3, RILPL1,
XPNPEP3, RPL3P7, PCDHA4, INGX, TRAPPC2, METTL2B, RP11-473P24.2, CA5B, RPL13AP20, SPACA6, GSTT4, MAGEB10, SLC60A2, RP11-386I23.1, RPL7P6, ZNF774, RPS15P5, ZNF383, RP11-69L16.5, C9orf85, AC083899.1, TMEM116, ASB18, FBXO27, TRMT10B,
RSKR, PRKN, SLC27A5, RP11-74M13.4, RP11-175B9.3, SPMIP8, C15orf40, CD3D, RP11-25I15.1, PDE4C, RP5-961K14.2, RP1-182O16.1, RP11-355O1.7, LCTL, E2F3P2, RP11-234A1.1, CMC2, INMT, RPS26P15, RP13-130D24.1, LRTM1, RPP14, SLC30A2, RGS9, UNGP1,
SHOX, AC004953.1, RPL7P44, ZKSCAN3, RPL12P38, NCMAP, TMEM236, RP11-364L4.1, METTL2A, TLCD2, ZNF785, RPL7P7, PAAF1, AC010886.2, CYP27C1, RP1-102E24.1, APOBEC3D, ZNF969P, PRSS27, RP11-1016B18.1, KLRD1, GATD1, TOGARAM2, SPRYD4, HAP1
